ZKSCAN4 (zinc finger with KRAB and SCAN domains 4)
Homo sapiens, ChEA3 tissue library, fibroblast

Content: genes co-expressed with the factor in samples of this tissue

Co-expressed genes (300):
SPACA4, RP11-160N1.11, RP11-486O13.3, MARK2P9, RP11-386B13.1, CTD-2108O9.4, CH17-248H7.3, BET1P1, RPL12P5, GAPDHP26, AC007395.4, OR9I1, MPPE1P1, RP11-330M2.3, MOCS1P1, RP11-177N22.2, SDHCP2, RP11-622A1.1, RP11-311B14.1, PFN1P6, FOXD4L1, AC136352.3, CHRFAM7A, RP1-253B10.1, TXNRD3,
RP11-68E19.1, RP11-71B7.1, AC007389.2, RP11-712B9.6, RP1-102G20.2, RP11-265B8.5, PDC, AC002486.2, RP11-326K13.2, RP11-1217F2.1, RP3-461P17.6, RP11-428P16.3, ABBA01000934.1, RP11-113C12.4, ZNF391, ANKFY1, CCT4P2, PRR13P7, ANKS6, RP11-374M1.9, CCNE1, KARS1P1, CNPY4, RPS26P54, RPL17P45,
RP11-621H8.1, RPL22P18, BRD7, GABRA6, BLACE, AC000081.2, RP3-419C19.2, ZNF12, RP5-1047A19.6, CCNQP1, TBC1D23, DLX4, CTD-2105E13.6, RP11-438P9.1, SPDYE19P, RANP3, CBLIF, RP11-513D4.1, RP11-737O24.3, RP11-925D8.1, CSTF2, ARMC10P1, DBNDD2, B4GALT6, RP11-241F15.3,
RP11-242C24.3, RP5-1136G2.1, API5, RP11-39E3.5, RP1-136J15.5, EIF4BP1, RP11-326C3.4, MRPL35P3, PUM3, NANOGNBP2, MYL6BP1, DNAI3, RPL7P44, RP11-337A23.5, ANXA9, ETFRF1, ADO, RP11-736N17.9, RP11-19G24.2, AC005077.8, GOLGA8VP, KRAS, ZNF510, RP3-388M5.8, ENDOU,
RP11-51L5.1, RP11-744K17.3, PPP2R5A, PAIP1, RP11-109N23.6, RP11-767L7.2, CTC-512J12.7, HMGB3P4, NVL, TP53, RP11-612J15.3, SDHAF1, CFL1P6, CXorf66, SNRPBP1, NDUFA5P4, AC016292.3, RPS13, CTD-2544L4.1, CIBAR2, RP11-851M3.1, BMS1, AATF, EMC9, CTD-2545M3.6,
KRT35, ZNF552, TMPRSS7, HENMT1, HMGN4, RP11-815I22.1, B3GALNT2, RP11-386I23.1, OSTCP8, TMEM209, LCORL, WARS1P1, RP11-132M7.2, KRT18P60, LMAN2L, TTC4, OSGEPL1, HDAC3, VDAC1, NRBF2P1, ZSCAN12P1, GOT2P2, SSBP1, FAM25G, ANKRD31,
TTC31, RP11-591L14.2, AC243945.1, HOXD12, MRPS28, AP000654.5, RP11-49I11.2, DDHD1, RP11-1167A19.6, ANGEL2, RP13-88F20.1, CMYA5, RP11-1042B17.4, SCGB1D4, PCNA, SNRPD2, PTGES3, RP11-45H22.1, PABPC1P7, CTA-714B7.4, ZNF71, PRP4K, SPATA9, LRRC37A16P, RRH,
KRT83, RP11-224O19.5, TVP23CP1, RP11-381E24.1, TPRKBP2, AC108059.4, CHKB, RP11-540B6.2, OARD1, AC006077.4, POLR1E, DASS-161H22.6, ZNF830, RASGRP1, ARMC8P1, RP11-37J13.1, TIFA, RBM4, RP3-352A20.1, PSMC6, ASIC5, FRAT1, SNRPE, RP11-505K9.3, RP11-404P21.9,
MRPL44, PRDX2P2, DEPDC7, SLC7A5P1, HMGN1P20, RPSAP16, ZNF783, RPS18P9, LSMEM1, PIGZ, PYURF, OTUD1, SMC1B, RP11-140C5.3, ZNF484, REST, RP11-681H10.1, DDX47, RP11-97O12.3, SRSF1, MRPL32, PSMD10, COMTD1, TMED10P2, DCLK3,
NUTF2P6, ZNF574, AC087392.1, CTB-31N19.4, OIT3, TPRKBP1, PRM3, GRPEL2, TCTN2, EXOG, LYPLAL1, TPTE2P6, AC104297.1, CROCCP5, RPL17P1, RPS20P25, AC007389.1, EIF3D, BMS1P7, FBXO4, USP42, RP11-693N9.2, GEMIN4, AC073063.10, PARP16,
REV1, PDF, RPL23AP4, RPL35AP3, CD24P4, RP1-228P16.1, RP11-56P9.10, PPP4C, RNF138, ZNF415P1, ZCCHC17, UBE2E3, SAMM50, RPL36AP40, CHIT1, OR7E21P, RPSAP7, INPP1, RP5-933K21.2, TMSB15A, ESD, AC006014.7, CTD-2547E10.3, RP1-241P17.7, RPS24P12,
RPL17P2, MTERF3, STOML2, H2AZ1, ZNF792, OSCAR, DHDDS, KRT19P1, RAB33A, CPEB3, MED28P5, ASS1P5, ROGDI, MTHFD2P6, RP11-381E24.4, CTB-1144G6.5, GPR15, RPS11P7, AC004980.10, FRG1, DDX53, RP11-320A16.1, CCR9, ZNF174, NOL10
